Organism: Homo sapiens
Source: Probes & Drugs

Targets (6):
- NOD1 (nucleotide binding oligomerization domain containing 1): biochemical pActivity 5.54
- TNF (tumor necrosis factor): biochemical pActivity 4.87
- FBXO3 (F-box protein 3): biochemical pActivity 4.65
- RORC (RAR related orphan receptor C): biochemical pActivity 4.75
- MEN1 (menin 1): biochemical pActivity 4.85
- KMT2A (lysine methyltransferase 2A): biochemical pActivity 4.85

Compound: TBT1
